Organism: Macaca mulatta
Source: Gene Ontology annotations
Aspect: biological process
Evidence codes: IEA electronic annotation

Genes annotated directly: involved in, IEA (5):
- NCAPD2 (non-SMC condensin I complex subunit D2)
- NCAPG (non-SMC condensin I complex subunit G)
- NCAPH (non-SMC condensin I complex subunit H)
- SMC2 (structural maintenance of chromosomes 2)
- SMC4 (structural maintenance of chromosomes 4)

GO term: positive regulation of chromosome condensation
Any process that activates or increases the frequency, rate or extent of chromosome condensation.
Identifier: GO:1905821
Synonyms: positive regulation of eukaryotic chromosome condensation; positive regulation of nuclear chromosome condensation; up regulation of chromosome condensation; up regulation of eukaryotic chromosome condensation; up regulation of nuclear chromosome condensation; up-regulation of chromosome condensation
Parent terms: is a regulation of chromosome condensation; is a positive regulation of chromosome organization
Regulates: positively regulates chromosome condensation
